secondary enamel knot
Mus musculus, Alliance of Genome Resources curated wild-type expression

Identifier: EMAPA:38093
Parent terms: is a enamel knot
Aspect: anatomical structure

Genes expressed here (23):
- Fgf4 (fibroblast growth factor 4): (TS24, RNA in situ) PMID:10642790; (TS24, RNA in situ) PMID:38871845; 7 more
- Hspg2 (perlecan (heparan sulfate proteoglycan 2)): (TS24, RNA in situ) PMID:15928325
- Axin2 (axin 2): (TS26, knock-in reporter) PMID:19653310
- Tead1 (TEA domain family member 1): (TS24, immunohistochemistry) PMID:33984529; (TS25, immunohistochemistry) PMID:33984529
- Fgf20 (fibroblast growth factor 20): (TS26, RNA in situ) PMID:22833125; (TS24, RNA in situ) PMID:22833125
- Yap1 (yes-associated protein 1): (TS24, immunohistochemistry) PMID:26318014
- Bmp4 (bone morphogenetic protein 4): (TS24, RNA in situ) PMID:38871845
- Dpysl4 (dihydropyrimidinase-like 4): (TS24, RNA in situ) PMID:23630450
- Lin28a (lin-28 homolog A): (TS26, immunohistochemistry) PMID:28683410
- Pcna (proliferating cell nuclear antigen): (TS24, immunohistochemistry) PMID:26310138
- Notum (notum palmitoleoyl-protein carboxylesterase): (TS24, RNA in situ) PMID:38871845
- Wif1 (Wnt inhibitory factor 1): (TS24, immunohistochemistry) PMID:25893927; (TS24, RNA in situ) PMID:25893927
- Slit1 (slit guidance ligand 1): (TS26, RNA in situ) PMID:11520671; (TS26, RNA in situ) PMID:12591596; 3 more
- Fhl2 (four and a half LIM domains 2): (TS24, immunohistochemistry) PMID:22461197
- Dkk3 (dickkopf WNT signaling pathway inhibitor 3): (TS24, RNA in situ) PMID:15759274; (TS23, RNA in situ) PMID:15759274
- Lef1 (lymphoid enhancer binding factor 1): (TS24, RNA in situ) PMID:38871845
- Ccn2 (cellular communication network factor 2): (TS24, immunohistochemistry) PMID:28825193
- Nkx2-3 (NK2 homeobox 3): (TS24, immunohistochemistry) PMID:30089653
- Cdkn1a (cyclin dependent kinase inhibitor 1A): (TS24, RNA in situ) PMID:16179481; (TS24, immunohistochemistry) PMID:30089653
- Klf10 (Kruppel-like transcription factor 10): (TS24, immunohistochemistry) PMID:26310138
- Nell1 (NEL-like 1): (TS24, immunohistochemistry) PMID:23264108
- Bmpr2 (bone morphogenetic protein receptor type 2): (TS24, RNA in situ) PMID:36675162; (TS23, RNA in situ) PMID:36675162
- Tgfb1 (transforming growth factor, beta 1): (TS24, immunohistochemistry) PMID:28825193
